Disease: Abnormality of female internal genitalia
Species: Homo sapiens
Database: DisGeNET, all sources
UMLS: C4025900
Class: Anatomical Abnormality

Score 0.1 to 0.3 (31):
DKC1, EVC, GLI1, HOXD13, LFNG, PARN, RET, TBX6, TERC, TERT, TSC1, TSC2, CXCR4, ITGA8, SEMA3E, DLL3, TINF2, FGF20, DYNC2LI1, RTEL1, WRAP53, NOP10, CHD7, NHP2, USB1,
GREB1L, CTC1, HES7, EVC2, RIPPLY2, MESP2
